Organism: Mus musculus
Source: Gene Ontology annotations
Aspect: biological process
Evidence codes: IBA biological aspect of ancestor; IDA direct assay; IEA electronic annotation; IGI genetic interaction; IMP mutant phenotype; ISO sequence orthology; ISS sequence or structural similarity

Genes annotated directly (14):
- Abcc2 (ATP-binding cassette, sub-family C member 2): involved in, ISO
- Crym (crystallin, mu): involved in, IEA; ISO
- Serpina7 (serine (or cysteine) peptidase inhibitor, clade A (alpha-1 antiproteinase, antitrypsin), member 7): involved in, ISO
- Slc16a10 (solute carrier family 16 (monocarboxylic acid transporters), member 10): acts upstream of or within, IGI with Slc16a2 (occurs in liver) PMID:24248460; IGI with Slc16a2 (occurs in serum) PMID:24248460; IGI with Slc16a2 (occurs in kidney) PMID:24248460 | involved in, ISS; IBA; IEA; ISO
- Slc16a2 (solute carrier family 16 (monocarboxylic acid transporters), member 2): acts upstream of or within, IGI with Slc16a10 (occurs in liver) PMID:24248460; IGI with Slc16a10 (occurs in serum) PMID:24248460; IGI with Slc16a10 (occurs in kidney) PMID:24248460; IMP (occurs in liver) PMID:24248460; 2 more | involved in, IDA PMID:31436139; ISS; IBA; IEA; 1 more
- Slc17a4 (solute carrier family 17 (sodium phosphate), member 4): involved in, IEA
- Slc3a2 (solute carrier family 3 (activators of dibasic and neutral amino acid transport), member 2): involved in, IEA; ISO
- Slc7a5 (solute carrier family 7 (cationic amino acid transporter, y+ system), member 5): involved in, IEA; ISO
- Slc7a8 (solute carrier family 7 (cationic amino acid transporter, y+ system), member 8): involved in, IMP (occurs in astrocyte; has target start location external side of plasma membrane; has target end location cytoplasmic side of plasma membrane; has input 3,3',5-triiodo-L-thyronine) PMID:21264952; IDA PMID:26601072; IEA; ISO
- Slco1a5 (solute carrier organic anion transporter family, member 1a5): involved in, IEA
- Slco1c1 (solute carrier organic anion transporter family, member 1c1): involved in, ISS; IEA; ISO
- Slco4a1 (solute carrier organic anion transporter family, member 4a1): involved in, IEA
- Slco6c1 (solute carrier organic anion transporter family, member 6c1): involved in, ISO
- Tubb1 (tubulin, beta 1 class VI): involved in, IMP PMID:30446499

GO term: thyroid hormone transport
The directed movement of thyroid hormone into, out of or within a cell, or between cells, by means of some agent such as a transporter or pore.
Identifier: GO:0070327
Parent terms: is a hormone transport
